Transcription factor: Atf4 (activating transcription factor 4)
Species: Mus musculus
Database: TFLink, small-scale evidence

Targets (13):
- Il6 (interleukin 6): chromatin immunoprecipitation assay, inferred by curator [GTRD, TRRUST]; PMID 29087512, 27924024, 23990363
- Cdkn1a (cyclin dependent kinase inhibitor 1A): inferred by curator [TRRUST]; PMID 29087512, 12611881
- Fgf2 (fibroblast growth factor 2): inferred by curator [TRRUST]; PMID 29087512, 22378151
- Hspa5 (heat shock protein family A (Hsp70) member 5): chromatin immunoprecipitation assay, inferred by curator [GTRD, TRRUST]; PMID 29087512, 27924024, 12871976
- Trib3 (tribbles pseudokinase 3): chromatin immunoprecipitation assay, inferred by curator [GTRD, TRRUST]; PMID 29087512, 27924024, 20592469
- Ihh (Indian hedgehog): inferred by curator [TRRUST]; PMID 29087512, 19906842
- Ddit3 (DNA-damage inducible transcript 3): chromatin immunoprecipitation assay, inferred by curator [GTRD, TRED]; PMID 27924024, 17202159
- Mcm7 (minichromosome maintenance complex component 7): inferred by curator [TRRUST]; PMID 22739985, 29087512
- Ddr2 (discoidin domain receptor family, member 2): chromatin immunoprecipitation assay, inferred by curator [GTRD, TRRUST]; PMID 29087512, 27924024, 20564243
- Fgf15 (fibroblast growth factor 15): inferred by curator [TRRUST]; PMID 23205607, 29087512
- Cdkn1b (cyclin dependent kinase inhibitor 1B): chromatin immunoprecipitation assay, inferred by curator [GTRD, TRRUST]; PMID 27924024, 29087512, 12611881
- Sphk2 (sphingosine kinase 2): chromatin immunoprecipitation assay, inferred by curator [GTRD, TRRUST]; PMID 25808625, 29087512, 27924024
- Bglap3 (bone gamma-carboxyglutamate protein 3): inferred by curator [TRRUST]; PMID 29087512, 21866569
